# autosomal recessive cerebral arteriopathy with subcortical infarcts and leukoencephalopathy 1

Organism: Xenopus tropicalis
Source: Alliance of Genome Resources disease annotations
Evidence codes: IEA electronic annotation

A CADASIL characterized by the onset of neurologic symptoms in infancy or early childhood that has material basis in homozygous or compound heterozygous mutations in the NOTCH3 gene on chromosome 19p13.

Associated genes (1):
- notch3 (notch 3): implicated via orthology, IEA based on NOTCH3 (Hsa)

Identifier: DOID:0061227
Synonyms: CARASIL1
Parent terms: is a autosomal recessive disease; is a CADASIL; is a cerebral infarction; is a Leukoencephalopathies
